Organism: Homo sapiens
Source: Harmonizome dataset GO Biological Process Annotations 2025
Set type: biological process
Association: gene-biological process associations from curated gene annotations
Measurement: association by literature curation

Genes (11):
DHFR DHFR2 MTHFD1 MTHFD2 MTHFD2L MTHFR MTR SHMT1 SHMT2 ST20-MTHFS TYMS

Gene list: tetrahydrofolate metabolic process
The chemical reactions and pathways involving tetrahydrofolate, 5,6,7,8-tetrahydrofolic acid, a folate derivative bearing additional hydrogens on the pterin group. (Gene Ontology, GO_0046653)
Link: http://amigo.geneontology.org/amigo/term/GO:0046653
